Organism: Danio rerio
Source: ZFIN single-gene phenotypes, by affected structure or process
Aspect: zebrafish anatomy

Genes whose perturbation gives this phenotype (21):
- cldn7b (claudin 7b): (decreased size) cldn7b<ihb255Gt/ihb255Gt> (AB) ZDB-PUB-170824-4
- peb: (decreased size) peb<jj273/jj273> (AB) ZDB-PUB-070629-12
- mib1 (MIB E3 ubiquitin protein ligase 1): (decreased size) mib1<ta52b/ta52b> ZDB-PUB-990105-2; (hypotrophic) mib1<ta52b/ta52b> ZDB-PUB-990105-2
- lrrc23 (leucine rich repeat containing 23): (increased size) lrrc23<ouc2008/ouc2008> ZDB-PUB-180225-1; (ovate) lrrc23<ouc2008/ouc2008> ZDB-PUB-180225-1; (increased size) lrrc23<ouc2007/ouc2007> ZDB-PUB-180225-1; 1 more
- otogl (otogelin-like): (malformed) WT + MO2-otogl ZDB-PUB-121121-14
- cod: (decreased size) cod<jj465/jj465> (AB) ZDB-PUB-070629-12
- ter: (decreased size) ter<jj78/jj78> (AB) ZDB-PUB-070629-12
- mko: (decreased size) mko<jj108/jj108> (AB) ZDB-PUB-070629-12
- chd7 (chromodomain helicase DNA binding protein 7): (decreased amount) chd7<ncu101/+> (TL) ZDB-PUB-230131-32; (decreased amount) chd7<ncu101/ncu101> (TL) ZDB-PUB-230131-32
- gjb8 (gap junction protein beta 8): (decreased width) WT + MO2-gjb8 ZDB-PUB-140513-16; (decreased width) WT + MO1-gjb8 ZDB-PUB-140513-16
- rsph3 (radial spoke head 3): (ovate) rsph3<ouc2009/ouc2009> ZDB-PUB-180225-1; (increased size) rsph3<ouc2009/ouc2009> ZDB-PUB-180225-1
- nfe2 (nuclear factor, erythroid 2): (mislocalised) WT + MO1-nfe2 ZDB-PUB-131216-1
- lmx1bb (LIM homeobox transcription factor 1, beta b): (decreased size) lmx1bb<jj410/jj410> (AB) ZDB-PUB-070629-12
- tecta (tectorin alpha): (malformed) tecta<tl20e/tl20e> ZDB-PUB-150312-3; (otolith tethering arrested) tecta<tl20e/tl20e> ZDB-PUB-150312-3; (mislocalised) tecta<tl20e/tl20e> ZDB-PUB-150312-3
- nherf1a (NHERF family PDZ scaffold protein 1a): (otolith development decreased process quality) nherf1a<ze001/+>; s356tTg ZDB-PUB-190314-11; (decreased area) nherf1a<ze001/ze001>; s356tTg ZDB-PUB-190314-11; (decreased area) nherf1a<ze001/+>; s356tTg ZDB-PUB-190314-11; 1 more
- smo (smoothened, frizzled class receptor): (decreased size) smo<jj392/jj392> (AB) ZDB-PUB-070629-12; (mislocalised ventrally) smo<hi1640Tg/hi1640Tg> ZDB-PUB-190426-5; (decreased size) smo<hi1640Tg/hi1640Tg> ZDB-PUB-190426-5
- cldn7a (claudin 7a): (decreased size) AB + MO2-cldn7a ZDB-PUB-170824-4
- rsph4a (radial spoke head component 4A): (ovate) rsph4a<ouc2010/ouc2010> ZDB-PUB-180225-1; (increased size) rsph4a<ouc2010/ouc2010> ZDB-PUB-180225-1
- ext2 (exostosin glycosyltransferase 2): (decreased area) ext2<tw25e/tw25e> ZDB-PUB-220914-11; (detached from macula saccule) ext2<tw25e/tw25e> ZDB-PUB-220914-11
- cldn3c (claudin 3c): (shape) AB + MO4-cldn3c ZDB-PUB-210529-6
- atp2b1a (ATPase plasma membrane Ca2+ transporting 1a): (decreased size) WT + MO1-atp2b1a ZDB-PUB-090217-47; (mislocalised) WT + MO1-atp2b1a ZDB-PUB-090217-47; (immature) WT + MO1-atp2b1a ZDB-PUB-090217-47

Phenotype: sagitta
Otolith that is part of the sacculus.
Identifier: ZFA:0000676
Synonyms: saccular otolith; sacculith
Parent terms: is a otolith; part of saccule
